ATPase activator activity (GO:0001671)
Rattus norvegicus, miEAA, GO Annotations indirect mature

microRNAs (1):
- rno-miR-378a-3p
